Cops2 (COP9 signalosome subunit 2)
Mus musculus, RegNetwork

Targets (38):
Naa15, Uba3, Nap1l1, Grb2, Cops4, Apc, Gps1, Thrb, Tespa1, Plcg1, Vbp1, Setdb1, Axin1, Abce1, Cops7a, Vps35, Nae1, Lrp6, Cops8, Emc2, Ctnnb1, Dnttip2, Zc3h15, Ssb, Btrc,
Esf1, Smc3, Cops7b, Csnk1a1, Gsk3b, Yme1l1, Cops3, Hoxd12, Cul1, Rbx1, Orc4, Psmc6, Cops6
